Organism: Homo sapiens
Source: Harmonizome dataset GeneRIF Biological Term Annotations
Set type: biological term
Association: gene-biological term associations from literature-supported statements describing functions of genes
Measurement: association by literature curation

Genes (15):
ATG16L1, CXCL10, HLA-DRB1, IL10, IL10RA, IL12B, IL12RB1, MICA, NOD2, SFTPD, SLC11A1, SLC30A8, STAT1, TLR2, TLR4

Set: avium
